Organism: Homo sapiens
Source: miEAA, NPInter precursor

microRNAs (2):
- hsa-mir-6807
- hsa-mir-98

microRNA set: TXLNG2P
